Organism: Homo sapiens
Source: Gene Ontology annotations
Aspect: biological process
Evidence codes: IEA electronic annotation

Genes annotated directly (2):
- PLXNA1 (plexin A1): involved in, IEA
- PLXNA3 (plexin A3): involved in, IEA

GO term: olfactory nerve formation
The process that gives rise to the olfactory nerve. This process pertains to the initial formation of a structure from unspecified parts. The olfactory nerve is a collection of sensory nerve rootlets that extend down from the olfactory bulb to the olfactory mucosa of the upper parts of the nasal cavity. This nerve conducts odor information to the brainstem.
Identifier: GO:0021628
Parent terms: is a cranial nerve formation; part of olfactory nerve morphogenesis
